GO term: regulation of lysosomal membrane permeability
Species: Canis lupus familiaris
Database: Gene Ontology annotations
Description: Any process that modulates the frequency, rate or extent of the passage or uptake of molecules by the lysosomal membrane.
Identifier: GO:0097213
Synonyms: regulation of lysosome membrane permeability
Parent terms: is a regulation of membrane permeability
Aspect: biological process
Evidence codes: IBA biological aspect of ancestor

Genes annotated directly (2):
- LAPTM4B (lysosomal protein transmembrane 4 beta): involved in, IBA
- LAPTM4A (lysosomal protein transmembrane 4 alpha): involved in, IBA
